# Hyperlipoproteinemias

Organism: Homo sapiens
Source: Comparative Toxicogenomics Database

Marker or mechanism genes (5):
- APOC3 (apolipoprotein C3): PMID 2022742
- CETP (cholesteryl ester transfer protein): PMID 2215607, 8408659
- LIPC (lipase C, hepatic type): PMID 18160998
- PON1 (paraoxonase 1): PMID 15324535
- PPARA (peroxisome proliferator activated receptor alpha): PMID 10828087

Identifier: MESH:D006951
